# proteasome localization

Organism: Gallus gallus
Source: Gene Ontology annotations
Aspect: biological process
Evidence codes: IEA electronic annotation

Any process in which the proteasome is transported to, or maintained in, a specific location.

Genes annotated directly (2):
- AKIRIN2 (akirin 2): involved in, IEA
- IPO9 (importin 9): involved in, IEA

Identifier: GO:0031144
Synonyms: establishment and maintenance of proteasome localization; proteasome localisation
Parent terms: is a protein-containing complex localization
